Afebrile Seizure
Homo sapiens, Harmonizome dataset DisGeNET Gene-Disease Associations

Link: https://www.disgenet.org/browser/0/1/0/C0863106
Set type: disease
Association: gene-disease associations curated from genetic association studies
Measurement: genetic association by data aggregation from genome-wide association and other genetic association studies

Genes (8):
KCNQ2, SCN1A, ADGRV1, MARCHF1, PCDH19, PRRT2, SCN2A, IL1B
